ZNF416 (zinc finger protein 416)
Homo sapiens, ChEA3 tissue library, ovary

Content: genes co-expressed with the factor in samples of this tissue

Co-expressed genes (300):
RP11-680E19.2, AGGF1P8, MTND5P1, NPHS1, OR2A42, LRRIQ4, SBF1P1, FUT1, RP11-819M15.1, YBX1P1, GAD1, RBMS2P1, STOML1, OR8B9P, OSBPL9P4, USP12PY, OR2AG2, RPL7L1P11, KRT18P27, GHC-1077H7.2, ADH7, IGHVII-53-1, PSG10P, OR52A1, RBM22P6,
LLPAC-136A2.1, CTD-2501B8.5, MTND1P3, RP11-164H5.1, RP11-22C8.1, AC024082.3, MTCYBP24, RP11-266I3.8, MYF5, PLA2G12AP2, MTATP6P17, DRAXINP1, RP11-443I9.1, RBM22P7, ELOCP3, SLC2A7, RPL19P1, ATP5MGP2, RP11-747H12.3, RP11-97F8.1, RPL34P27, RP11-1100L3.4, AC007279.2, RP11-701P16.3, RP11-521C20.1,
CDH10, RPL7P25, SRSF10P1, RP11-478C6.1, RP1-315G1.1, RPL7L1P12, CLEC1A, PJVK, TRPV6, OR2S2, RP11-115P21.1, CRYBA4, UBE2V1P9, RPSAP33, OPALIN, RP11-379B18.1, RPS3AP14, TYR, CCT7P1, IL27, CTD-2290C23.1, SLN, RP11-388G3.1, MTND2P5, AC006987.6,
C20orf173, CTC-458A3.1, MTND4P21, VDAC1P8, RP11-768G7.1, SLC7A15P, SPACA7, SMARCE1P3, SMIM10L2A, RP11-820K3.3, AC003045.1, RPS7P11, SULT1C5P, FKBP4P6, ZCWPW2, AICDA, RP11-159H20.3, DMRTC1, SNX18P13, RP11-449L13.2, RP11-14I17.1, FAM181B, RP11-599B13.6, RP11-1021N1.1, UBE2F-SCLY,
OR1J2, MKRN9P, CIR1P1, SULT1E1, OR2G3, NT5DC4, MYOT, TBC1D28, ATCAY, IGHV3-65, ABCF2P1, RP11-632K21.3, PPP1R8P1, AC027612.4, RXFP3, CCR6, OR2B6, NF1P4, IP6K2, TRBV29-1, LINC02898, CADM1, CH507-154B10.3, RP11-472B18.1, KCTD17,
TPRX2, PCDHGB3, DPY19L2P4, CLIC1P1, RP5-1099D15.1, ADAMTS16, OR7E136P, C12orf42, RP11-403D15.1, OSTCP2, STK31, SIRAL2, PSMD10P2, GAPDHP54, DDX6P2, PNLIP, BTN2A3P, IRAK1BP1, DMRTC1B, ZNF233, CACNG1, CH17-333M13.1, PQBP1, SERPINA2, CTC-559E9.6,
CHST8, EIF4EP4, INSL6, MYL7, AC068135.1, SIX2, DMP1, AC006026.1, RPL21P135, RBBP4P4, RP11-128A6.3, KIF17, GNRHR, COL4A5, ZNF20, RP11-690C23.5, EFTUD2, RP11-471G13.5, DRC11L, TEKT3, RP1-309K20.6, CTD-3092A11.3, AURKC, CYP3A43, RP4-801G22.3,
RPS15AP34, RP11-182N22.7, CYCSP43, VANGL1, KRT8P39, CAMKV, RP1-131F15.2, RPL23AP14, RPL7AP60, HMGA1P2, DIRAS2, ROBO3, SLC32A1, UNC119B, ENPP7P2, AF186192.5, ZNF781, RP11-304C12.4, NLRP2B, NUTM2G, MYO3B, CCDC102B, RP11-362F19.2, TRIM73, OR7E7P,
SPMIP5, RAB43P1, LHX3, PRAMEF34P, PLK4, SRSF12, CDH20, PRAMEF14, RP11-1029M24.4, RXRG, GML, PRSS42P, RP11-575G13.2, CDK5R2, ETFBKMT, SMAD1, LRRN3, ZNF536, ABCC13, GPR4, RP1-40G4P.1, CTC-559E9.12, TUBB8P9, RP11-567M21.3, KCNQ3,
RBBP8P1, TCTN2, SPEF1, CCNB3, ENKUR, BRDT, LSG1, RP11-12A20.7, SYT1, RP11-424C20.2, GAPDHS, WDR87, MAGEB18, EIF3K, KHDC1L, HSD3BP4, RP11-551L14.8, RP11-692E14.1, OLA1P2, AC016142.1, AC104981.1, AL133335.1, HOXA6, PES1P2, ARRDC5,
ZNF334, AC130360.8, ZCWPW1, AC009022.1, LENG9, RP11-87C12.2, RPL34P1, AC002310.17, DCAF5, GUSBP8, FAM133DP, RALYL, CCNHP1, RP11-4M23.7, OR5AW1P, C1orf226, FOXP2, RADIL, ZC3H12B, RP11-48O20.5, DUSP18, RP11-694I15.7, ZC3H12D, KCNK12, AC063976.7,
RP11-374M1.10, TMC2, RP11-145O15.2, FTHL17, CEND1, DYDC1, USP17L7, AC019181.3, MPHOSPH9, SMC1B, CTB-23I7.3, BARD1, TP53AIP1, CTD-2521M24.13, SRGAP1, ZSCAN1, MBTPS2, RASGRP3, MYO5BP2, RSPH10B2, PIH1D2, ZNF876P, GOLGA7B, RP11-613H2.2, ARL11
